# SGPP1

Organism: Homo sapiens
Source: miEAA, miRTarBase mature

microRNAs (7):
- hsa-miR-32-5p
- hsa-miR-34a-5p
- hsa-miR-215-5p
- hsa-miR-92a-3p
- hsa-miR-128-3p
- hsa-miR-192-5p
- hsa-miR-92b-3p
